# ribosome-associated ubiquitin-dependent protein catabolic process

Organism: Candida albicans SC5314
Source: Gene Ontology annotations
Aspect: biological process
Evidence codes: IBA biological aspect of ancestor; IEA electronic annotation

The chemical reactions and pathways resulting in the breakdown of a protein or peptide encoded by an aberrant message and associated with a stalled ribosome. Degradation is initiated by the covalent attachment of a ubiquitin group, or multiple ubiquitin groups, to the ribosome-associated protein.

Genes annotated directly (4):
- CAALFM_C207610CA (uncharacterized protein): involved in, IBA
- CAALFM_C604050WA (uncharacterized protein): acts upstream of or within, IEA
- CAALFM_CR01820WA (uncharacterized protein): involved in, IBA
- CAALFM_C400470CA (uncharacterized protein): involved in, IBA

Identifier: GO:1990116
Synonyms: ribosome-associated ubiquitin-dependent protein breakdown; ribosome-associated ubiquitin-dependent protein catabolism; ribosome-associated ubiquitin-dependent protein degradation
Parent terms: is a proteasome-mediated ubiquitin-dependent protein catabolic process
